Protein kinase C zeta (PRKCZ)
Therapeutic Target Database, patented-recorded target

Gene: PRKCZ
Synonyms: Protein kinase C zeta type; PKC2; NPKC-zeta
Class: Kinase
EC number: EC 2.7.11.13
Function: Upon lipopolysaccharide (LPS) treatment in macrophages, or following mitogenic stimuli, functions downstream of PI3K to activate MAP2K1/MEK1-MAPK1/ERK2 signaling cascade independently of RAF1 activation. Required for insulin-dependent activation of AKT3, but may function as an adapter rather than a direct activator. Upon insulin treatment may act as a downstream effector of PI3K and contribute to the activation of translocation of the glucose transporter SLC2A4/GLUT4 and subsequent glucose transport in adipocytes. In EGF-induced cells, binds and activates MAP2K5/MEK5-MAPK7/ERK5 independently of its kinase activity and can activate JUN promoter through MEF2C. Through binding with SQSTM1/p62, functions in interleukin-1 signaling and activation of NF-kappa-B with the specific adapters RIPK1 and TRAF6. Participates in TNF-dependent transactivation of NF-kappa-B by phosphorylating and activating IKBKB kinase, which in turn leads to the degradation of NF-kappa-B inhibitors. In migrating astrocytes, forms a cytoplasmic complex with PARD6A and is recruited by CDC42 to function in the establishment of cell polarity along with the microtubule motor and dynein. In association with FEZ1, stimulates neuronal differentiation in PC12 cells. In the inflammatory response, is required for the T-helper 2 (Th2) differentiation process, including interleukin production, efficient activation of JAK1 and the subsequent phosphorylation and nuclear translocation of STAT6. May be involved in development of allergic airway inflammation (asthma), a process dependent on Th2 immune response. In the NF-kappa-B-mediated inflammatory response, can relieve SETD6-dependent repression of NF-kappa-B target genes by phosphorylating the RELA subunit at 'Ser-311'. In vein endothelial cells treated with the oxidant peroxynitrite, phosphorylates STK11 leading to nuclear export of STK11, subsequent inhibition of PI3K/Akt signaling, and increased apoptosis. Phosphorylates VAMP2 in vitro. Calcium- and diacylglycerol-independent serine/threonine-protein kinase that functions in phosphatidylinositol 3-kinase (PI3K) pathway and mitogen-activated protein (MAP) kinase cascade, and is involved in NF-kappa-B activation, mitogenic signaling, cell proliferation, cell polarity, inflammatory response and maintenance of long-term potentiation (LTP).

Drugs by highest clinical status
Patented: Methyl 2-amino-4-phenylthiophene-3-carboxylate (inhibitor); Y-9680 (inhibitor); US8889696, 39 (inhibitor); US8889672, 252-036-001 (inhibitor)
Terminated: LY-317644 (inhibitor); RO-320432 (inhibitor)
Investigative: G6976 (inhibitor); [2,2':5',2'']Terthiophen-4-yl-methanol (inhibitor); 4-[1-(4-hydroxyphenyl)-3-methyl-1-butenyl]phenol (inhibitor); 2-(4-Hydroxy-phenyl)-3,3-diphenyl-acrylonitrile (inhibitor); [2,2':5',2'']Terthiophene-4,5''-dicarbaldehyde (inhibitor); Ro-32-0557 (inhibitor); 3-(4-Hydroxy-phenyl)-2,3-diphenyl-acrylonitrile (inhibitor); 3,3-Bis-(4-methoxy-phenyl)-2-phenyl-acrylonitrile (inhibitor); [2,2':5',2'']Terthiophene-4-carbaldehyde (inhibitor); 4-cycloheptyliden(4-hydroxyphenyl)methylphenol (inhibitor); 2,3,3-Triphenyl-acrylonitrile (inhibitor); 3,3-Bis-(4-hydroxy-phenyl)-2-phenyl-acrylonitrile (inhibitor); 4-cyclohexyliden(4-hydroxyphenyl)methylphenol (inhibitor); LY-326449 (inhibitor); Bisindolylmaleimide-I (inhibitor); RO-316233 (inhibitor)
